# negative regulation of cell-cell adhesion mediated by integrin (GO:0033633)

Organism: Mus musculus
Source: miEAA, GO Annotations indirect mature

microRNAs (14):
- mmu-let-7b-5p
- mmu-miR-136-5p
- mmu-miR-149-5p
- mmu-miR-17-5p
- mmu-miR-19b-3p
- mmu-miR-26a-5p
- mmu-miR-297a-5p
- mmu-miR-301b-3p
- mmu-miR-324-3p
- mmu-miR-34b-5p
- mmu-miR-362-5p
- mmu-miR-541-5p
- mmu-miR-875-3p
- mmu-miR-9-5p
